Organism: Homo sapiens
Source: Harmonizome dataset Allen Brain Atlas Prenatal Human Brain Tissue Gene Expression Profiles
Set type: tissue
Association: gene-tissue associations by differential expression of gene across tissues
Measurement: gene expression by microarray

High expression (716):
NINL, NCBP3, LINC00622, IRS2, BICD2, SRM, AGO2, ARK2C, LINC01102, NSD2, SEPTIN7P2, CRAMP1, ABRA, MCF2L, CIBAR1, DOP1B, REPS1, PABPC4, SPTBN2, RBFOX2, SLK, TTC3, SET, CTAG1B, YBX3,
MAMLD1, MLLT6, ANKRD50, CSDE1, SBNO1, CTNNBL1, RNF150, SMS, BECN1, SPATA3, TLNRD1, ZSCAN16, PDPK1, ZNF512B, PART1, MTIF2, ABHD5, GOLGA2, MCCC1, HAND2, PKN1, OR4X2, CIBAR1P2, USP31, ZNF738,
TAF5L, NMNAT2, CSRP2, MKNK2, COLEC10, BRK1, ZNF468, NOL4L, ALDH18A1, SETSIP, GDI2, LIMCH1, LMOD2, SDHA, FOXN3, UBN1, SCGB2B2, WIZ, STK24, LOC645937, SMA4, SLC22A11, C6orf62, INTS12, LOC283788,
EIF4EBP2, GIPC3, ARHGAP35, NUCB1, MPRIP, NKIRAS2, FAM131B, IQCF2, MED1, CDV3, ILF3, GUSBP1, KLHL17, DUSP12, POMP, TCP1P3, LRRTM2, ZSWIM6, DAZAP1, ALX4, AP4S1, ZNF3, ZNF668, HDAC2, ZNFX1,
GUSBP2, DEFA4, RABL6, AURKC, PDXDC2P, BAZ1B, PLA2G2D, TOP2B, KDM6B, PKD1L2, KRT31, ZNF609, FER, ZNF638, CMC2, FREY1, SDK1, LY9, ZNF492, NCOR1P1, DCX, KMT5A, IQCN, CSNK2A1, CELF1,
F2, SHANK1, ELAVL3, ACTL8, PSD, CFAP46, HECTD1, CSNK1A1P1, GLRA2, RBBP4P1, TTC28, WDR86, REPIN1, KARS1, SAMD1, EIF2S3, LINC01000, GAREM1, EIF1B, FOXA2, KDM4B, LOC220729, MB21D2, VSTM2L, CAVIN4,
CCNJ, LINC01098, CLDN20, CYP27C1, POLB, ZNF826P, ELANE, CCT6A2P, RNMT, FUT7, HIP1R, MSANTD4, OR6Q1, PIN4, SETP10, BMP2, MGA, CRCP, NNT, CARNS1, LINC02870, LINC01587, GPR161, SOS1, GRIN2C,
ZNF786, VASH2, MTCL3, SUGT1, TSPEAR-AS2, OR6K2, POU3F3, ZSWIM4, MICALL1, CD3G, WNK2, PPP1R12C, UGT2B15, STRBP, CLDN1, NPIPA3, DNAJC2, MUS81, GOSR1, PACS2, SNX30, EMX2OS, BRWD3, PMS2P4, MAP4K4,
CSRP1, GLRX, PARP16, TET2, STK32B, ZNF675, SHC3, B4GALNT4, TPRXL, IRGM, ZXDC, DICER1, ARHGEF18, WFDC21P, HECA, TMEM198B, PPP1R18, EP300, ZNF726, DENND4B, WDSUB1, IL12RB1, CFDP1, MSL3, MGC16142,
GOLGB1, RAB2B, PRRC2B, BCL9L, LOC100133211, KRTAP3-2, TCP1, CAPN15, KCNJ6, UBE2L3, LSS, EBF4, CPNE8, NFXL1, SPEN, NPIPB4, PEDS1-UBE2V1, NBPF11, GUSBP11, FZD4, ACD, PABPN1, IL7, TAFAZZIN, CWC15,
ITSN1, PDCD5, GNA11, LNX1, NCOR1, OBSCN-AS1, H4C16, MST1R, NBPF8, HDGFL3, LOC100288893, NUCKS1, MAPRE2, LRIF1, PSMD11, GAPVD1, LGALS13, ATP5F1C, USP42, PTPRO, TBC1D16, MTIF3, ICA1L, CDC50B, PARGP1,
ADAMTS13, MTCL2, ZNF568, KAT6B, SHPRH, GIT1, DNAJB6, PPP2R5E, PMS2P3, GOLGA7B, LPGAT1, NUP88, ZNF8, SH3YL1, RBM15B, NEDD9, SLN, NALCN, MASP2, NLN, CCT6A, SKIC3, LOC441601, VLDLR-AS1, LMO7DN,
NBPF10, SEPTIN3, EIF3L, ZNF670, ERCC5, UPF3B, ATP5F1A, ZNF91, ACACA, IGLON5, PFDN1, ZRSR2, TOX3, DUSP4, LOC157562, BTBD9, CLDN15, ZNF697, NAV2, PALM, PRTN3, NDUFAF2, SH3GL1, UBASH3B, LINC01003,
CICP26, NCS1, MSANTD3, CSNK2A3, IVNS1ABP, LOC643923, TATDN1, MPPED1, RPL22, UBR5, ARPC5, FOXK1, CASC3, POGZ, POM121C, GOLGA4, RASD2, UBE2V2, MIR1-1HG, ALG9, PCDHB7, NPIPA5, RPGRIP1, ZEB2, NT5C3A,
LOC346329, ZFC3H1, NFIX, ZNF346, TRA2A, B3GAT1, SNAP25, PRRC1, CDK19, GOLGA2P10, LOC730110, LRRC37A4P, USP10, GNAO1-AS1, DCLRE1B, RSF1, CUX2, TMEM120B, WTIP, ZNF678, CYP7A1, KMT2C, PCGF3, TENT4A, GATD1,
TMEM121B, MMUT, SEC14L5, SIAH3, SYDE2, SNX29, DBF4B, USP22, MTHFR, DEFA3, NEUROG2, ZNF519, BRD10, LOC642852, FLACC1, ZFTA, SPATA31J1, LOC100132005, BAG6, RAB39A, UGT2B11, SHANK3, GARS1, LOC100506282, KIR3DL1,
KRT34, MYT1L, EXTL3, TP53TG3, SLC10A1, MARCKSL1, LOC100128288, SCAF4, WWP2, PRDM2, SLC66A1, YY1, BRD3, ANAPC1, RUNX1T1, CRIPTO3, CLIP2, CYP20A1, GATA2, DDX3Y, TRAF7, FBXO45, ANKRD16, RAP1A, NAIP,
IVL, GOLGA2P11, STAU1, ELOVL6, SUPT16H, ADAR, SNF8, ZNF85, PRKDC, CA1, DROSHA, AMOTL1, ZNF329, SETD1B, SSH1, LYST, SENP5, GALNT6, SRRM1, TTBK1, SEPTIN7P9, RPL7L1, DAB2IP, MEAF6, ZNF730,
BUD31, TFF1, SMG1P2, AGO4, TDRD3, ZNF146, SHKBP1, ANAPC1P1, ABHD17C, WNT3, EGFL8, KLK6, SACK1H, YAE1, IFNA16, MTA1, MICAL1, KRT32, IL19, ST7-AS1, DCTN6, RBM34, LGR5, EHBP1, PLPPR3,
RHOBTB3, INO80D, ZNF124, COL23A1, YY1P2, TUG1, ZNF737, KCTD5, DCAF1, DAPK1, MYH8, CLEC9A, COTL1, LOC100132147, GRK4, MAF, SNRNP27, ZFP37, MACROH2A2, CFAP97D1, KIAA1191, CHRNB1, TMEM95, ABCA11P, SMIM8,
PID1, RGS12, USB1, LMO4, ACTRT2, LRP3, ACTR2, AKAP8L, LUC7L, JPH4, HNRNPA1, PGLYRP2, CCAR2, ZNF43, AKNAD1, MN1, LATS1, CAMKK2, SVEP1, TRIM28, B3GNT2, FNIP2, GABPB1-IT1, HTR3A, UPF2,
PCDHB19P, GNL2, CCDC112, MGC27345, NPRL3, ST13, PBX1, NBPF3, ZMAT2, LOC100128398, KANSL3, PSME3IP1, NAPSB, RBM6, CTTN, ZNF733P, STAG3L2, PPP1R27, HCG18, WAC, MAP3K10, CRYBB2P1, RESF1, HUNK, RP9,
TAOK1, CCDC90B, PLAC8, TMEM179, WFIKKN1, OR7D2, RASSF2, BTF3P11, IK, PPP1R14B, LINC02912, SUGT1P1, FASTKD2, SNRK, ZNF595, LOC728613, RLN3, HDAC6, GOLGA2P5, SLC25A42, STMP1, TGS1, ACAT2, RNF10, USP12,
UBE2Q2, IWS1, TCEAL4, LENG9, SS18L1, BEND5, UIMC1, TNRC6A, SEMA3F, RAB43, TOP1, TRMT6, MUC16, PALMD, PDCD7, DDX5, PHF2, HOXC6, VPS26B, SMAP1, LEAP2, KAT6A, GTF3C6, UQCRHP2, KRTAP1-4,
ADPRM, CCDC85C, HR, ME2, ENAH, ZNF962P, ZNF644, LOC100132261, UFC1, HNRNPA1P12, SNAI3-AS1, GP1BB, PCDHB1, LOC100272216, PGF, RNASEH1, KLF2, RAB11A, ZNF117, ANKRD11, ANKRD10, ARHGDIB, NBPF15, SPAG7, ZNF728,
POLR1D, LOC646999, GDAP1L1, DNAJC5B, PRSS23, NAA35, UFD1, TRPV3, MZB1, TGM1, ZNF221, USP3, PHF14, ABCA12, PLS3, OR8H3, LOC283861, ZMYM4, CIRBP-AS1, GMEB1, ZNF800, DTX2P1-UPK3BP1-PMS2P11, HEBP2, IMMT, RPL36AL,
TBX22, MRFAP1L1, IZUMO1R, PPP2R5C, ZNF141, LDB2, CNOT12, COX19, LOC440461, RPAIN, MAFB, EIF3LP3, MBTD1, NSA2, LNPEP, TULP4, LINC02210, RPL13P5, RASA3, NTN4, ABCC5, MBD3, ZNF714, HIKESHI, WFIKKN2,
ELOVL5, H2BW4P, CEP170, LOC100288860, MAFK, SLC5A8, RTP5, KLHL10, LINC00954, ALDH2, RANBP2, ARRB1, NPIPB5, LOC644563, KLK8, SMG1P5, LBP, IFT52, PMS2, ZNF862, PIDD1, UBTD2, HMBOX1, GFM1, OR4A15,
MYH10, DDA1, LRRFIP1, BCL2L2, NPIPB15, NACA, CEP295, NDUFAF5, C8orf82, AMER2, ITGA9, FBRSL1, GARIN2, CLASP1, IGHG4, COX4I2

Low expression (259):
GP9, VANGL1, GCLC, RBM41, LRRC34, SERTAD3, NAA38, EID3, THAP6, SRPRA, ABCB6, REEP5, APH1B, MTFP1, CCL3, CLN5, NXNL1, LACTB2, LRPAP1, USP18, ALG1, SLC25A36, DLG1, SENP2, PIGK,
CERS2, DLK1, CAMK4, CALU, CTSB, SVIP, NMNAT1, TEF, ABHD10, PIGB, CCHCR1, PACRG, SLC44A2, GAL3ST1, PARS2, APOB, ALCAM, CCDC110, MGMT, LINC02716, B9D2, PTPRA, CTBS, NTSR2, CPEB1,
UQCC3, SELENOF, CD55, ROBO3, TAPBP, TEX264, PYDC1, HS2ST1, GSTO2, THBS4, SLC7A4, QSOX1, STAMBPL1, MT3, SPIN4, DNASE2B, FANCL, ACOT11, PGAM4, COA1, P2RX6P, PRMT9, STAT2, RPGRIP1L, MRPL17,
LONP2, MEST, CIART, SLC15A4, TLE4, TMEM54, CA13, SYNGR2, COG6, OR10H4, RPGR, POU5F1, TRIM72, COMP, GPR180, NIPAL3, DAG1, CUL4B, MAGEL2, MT1H, RDM1, LOC100131482, AP5S1, TMEM179B, LOC650157,
CACNA2D4, TSPAN16, CAMKMT, ZDHHC23, CIMAP3, GRAMD1C, FSIP1, LRTOMT, ARHGEF10, TM2D1, TMEM41B, ORMDL2, TMEM14EP, HERC5, AZIN2, DRD2, TM9SF4, DNAH12, P4HA1, VKORC1, PTGER4, NXT2, CRYAA, OR2T2, ANOS1,
PPCDC, DDO, KCNA2, LOC646890, NEK6, COX18, ERCC6, TNFAIP8, GASK1A, CLDN12, CSNK1G3, ITM2B, IFI27L1, RAD51AP2, NDUFB2, UBE2A, NAF1, MTARC2, CFAP58, ACBD5, PEBP4, PNPT1, ZNF474, OPRM1, USP53,
IL12RB2, SIAE, CCL3L1, FNDC3B, STX17, LYPD3, CKM, GCA, GPR152, FANCM, GOLPH3L, STAT4, MPDU1, WFDC3, HCG9, GEMIN8P4, C5orf52, C8G, TMEM208, FAM86JP, KDELR3, CDK20, TMEM141, CTNS, RNF26,
H2AJ, ATL3, ANKRD2, TMIE, GOLGA6C, MSTN, MRPS28, KCNT2, ARL1, E2F4, FBP1, PNPLA4, HSPB9, PEX11G, TRMT10A, FAM181A, CHRNA3, ATP2B4, TMEM18, PCK2, SLC39A9, SYPL2, COX11, UBR2, SPEF1,
RAB36, ANKDD1A, LDHC, PAICS, ALG1L1P, PTRH1, MIR663AHG, WDR35, CTAGE9, CITED4, LINC00689, FHIT, ITM2C, NCSTN, AGPAT5, TMEM91, AQP6, GRB14, SLAMF1, CLDND1, CST5, METTL1, SCAP, POMGNT1, VAMP1,
SEZ6L, WFDC12, TLL2, ERO1A, FUT9, CCL20, TPRA1, SPANXA2-OT1, PODNL1, ZNF214, SLC41A2, PEF1, ZFP2, FICD, RAB3GAP2, CYP7B1, CATSPER2P1, SLC1A4, PRIMA1, ALDH4A1, ATP8B4, CEBPA, ZIM2, NMUR1, LCT,
CFAP276, LAYN, DRC10, DARS1, HCG4, RFX4, GULP1, FLOT2, KRT10-AS1

Gene set: MZ in frontal polar cortex
